Phenotype: increased 1,3-beta-D-glucan synthase activity during growth on aculeacin A
Species: Schizosaccharomyces pombe
Database: PomBase single-locus phenotype annotations
Description: A molecular function phenotype in which the observed rate of 1,3-beta-D-glucan synthase activity is increased when cells are grown in medium containing aculeacin A.
Identifier: FYPO:0001970
Parent terms: is a increased 1,3-beta-D-glucan synthase activity

Genes whose perturbation gives this phenotype (1):
- bgs4 (cell wall and secondary septum 1,6 branched 1,3-beta-glucan synthase catalytic subunit Bgs4): pbr1-6 (amino_acid_mutation, Not assayed or wild type, Enzyme assay data) PMID:7592316; pbr1-8 (amino_acid_mutation, Not assayed or wild type, Enzyme assay data) PMID:7592316
